Organism: Homo sapiens
Source: Enrichr library TargetScan microRNA 2017
Set type: predicted targets of a microRNA
Resource: http://www.targetscan.org/

Genes (1809):
AACS, AAR2, ABCF3, ABHD14B, ABL2, ABLIM1, ABLIM2, ABTB2, ACAD10, ACADSB, ACBD7, ACIN1, ACTL7A, ACTL8, ACTN1, ACTR1B, ACVR2B, ADAM19, ADAMTS1, ADAMTS10, ADAMTS13, ADAMTS14, ADAMTS15, ADAP1, ADCY2,
ADCY5, ADCY9, ADCYAP1R1, ADGRA1, ADM2, ADPRH, ADRA1D, ADSS2, AEBP1, AEBP2, AEN, AFDN, AFF2, AFF4, AFG2A, AFTPH, AGAP2, AGFG2, AGO1, AGTR2, AIFM2, AK2, AKAP11, AKAP13, AKNA,
ALDH1L2, ALPK3, ALS2CL, AMER1, AMIGO1, AMIGO3, AMMECR1L, AMN1, AMOT, AMOTL1, ANAPC2, ANK3, ANKH, ANKRD33B, ANKRD34A, ANKS6, ANO10, ANTXR1, ANXA6, AP3B1, AP3M2, APAF1, APBA1, APLNR, APOC4,
APOL5, APOL6, APPBP2, ARAF, ARF3, ARFGAP1, ARFGAP2, ARFIP2, ARHGAP21, ARHGAP23, ARHGAP35, ARHGAP36, ARHGAP5, ARHGEF7, ARID3A, ARID4A, ARID5B, ARIH2, ARK2C, ARL17A, ARL6IP4, ARMC6, ARMH3, ARPP21, ARRB1,
ARSA, ARSD, ASB1, ASB2, ASPNAT, ATCAY, ATF6B, ATG7, ATOH8, ATP2A2, ATP2B2, ATP5MC3, ATP5MF-PTCD1, ATP6AP2, ATP7A, ATP8B1, ATRN, ATRNL1, ATXN1L, ATXN7, ATXN7L1, ATXN7L3B, AXIN1, B3GNT2, B3GNT7,
B4GALNT1, B4GALT3, B4GALT5, BAHCC1, BARX2, BASP1, BATF2, BAX, BAZ2A, BBC3, BBS1, BBX, BCL2L13, BCL2L2, BCL6B, BCL9L, BCORL1, BDH1, BDNF, BHLHE40, BHMT, BICD2, BICRA, BLK, BLOC1S3,
BNC2, BORCS6, BRCC3, BRF1, BRME1, BSDC1, BSG, BSN, BTBD19, BTD, BTG2, BTRC, C10orf105, C10orf55, C11orf16, C11orf87, C17orf107, C1orf226, C1QTNF6, C1QTNF7, C1QTNF8, C22orf39, C22orf46P, C2CD2, C2orf68,
C2orf72, C3orf52, C3orf70, C6orf47, C6orf89, C8orf34, CACNA1E, CACNA1I, CACNA2D2, CACNG2, CACNG6, CACNG8, CADM4, CADPS, CALM1, CALM3, CALR, CAMK2D, CAMKK1, CAPN5, CARHSP1, CASS4, CAV3, CAVIN1, CBLC,
CBX2, CBX6, CCDC137, CCDC184, CCDC33, CCDC69, CCDC85B, CCDC85C, CCDC88C, CCDC9, CCL7, CCN5, CCNJ, CCNY, CCR1, CCSAP, CCT5, CD164L2, CD276, CD300E, CD300LG, CD320, CD4, CD52, CD59,
CD6, CD68, CD93, CDC25A, CDC27, CDC42, CDC42SE2, CDH1, CDK12, CDK5R2, CDKL2, CDKN1C, CDRT15P3, CDS2, CDX2, CECR2, CELF1, CELF3, CELF5, CEND1, CENPN, CENPO, CEP104, CEP126, CEP162,
CEP164, CEP44, CEP68, CERS1, CES2, CES3, CFAP20, CFAP251, CFAP263, CFAP44, CFAP57, CFLAR, CGNL1, CHD4, CHID1, CHML, CHMP1A, CHMP3, CHRNA3, CHST11, CHST15, CHST6, CHTF8, CIAO1, CISH,
CKAP4, CLASRP, CLCA2, CLCN4, CLEC12A, CLEC4E, CLIP2, CLIP3, CLN5, CLPTM1, CLSPN, CLSTN1, CLYBL, CMIP, CMKLR1, CNGA2, CNIH2, CNNM1, CNNM4, CNP, CNTN2, COL19A1, COL1A1, COL26A1, COX10,
CPEB1, CPLANE2, CPN2, CPNE5, CREB5, CRHR2, CRKL, CRTC1, CRTC3, CRYAA, CSDE1, CSMD1, CSNK1G1, CSNK2A1, CSPG5, CSRP3, CT62, CTDSPL, CTIF, CTNNBIP1, CTSC, CTSD, CTTNBP2NL, CUX1, CX3CL1,
CXCR6, CYB561D1, CYB5D1, CYBB, CYCSP5, CYFIP1, CYFIP2, CYP1A1, CYP27C1, CYP2B6, CYTH2, DAG1, DAPK1, DAPK2, DAZAP1, DCAF12, DCAF12L2, DCAF17, DCAF8, DCAKD, DCC, DCDC2, DCHS1, DCLK1, DCLK3,
DCTN1, DCTN4, DCTN5, DCTPP1, DCUN1D5, DCX, DDA1, DDR1, DDX18, DDX6, DECR2, DELE1, DENND11, DENND1A, DEPDC5, DEPTOR, DESI1, DFFB, DGAT1, DGAT2, DGCR6, DGCR6L, DGKI, DHX33, DICER1,
DIDO1, DIO3, DIP2B, DIPK1B, DIPK2B, DIRAS1, DISC1, DISP3, DKK3, DLG2, DLG5, DLX1, DMRTA2, DNA2, DNAAF9, DNAJC11, DNAJC14, DNAJC16, DNAJC30, DNAJC5, DNHD1, DPCD, DPF3, DSCC1, DTX4,
DUSP21, DUSP7, DUSP8, DUXA, DYNC1I1, DYNLT5, DYRK1B, DYRK2, E2F2, E2F7, EBF4, ECE1, EDA, EDARADD, EDEM3, EDIL3, EEF2KMT, EFCAB13, EFCAB14, EFHC1, EFHD2, EFNA2, EFS, EGFLAM, EGR3,
EHD2, EHD4, EIF4A1, EIF4B, EIF4E1B, EIF4H, EIF5A, EIF5AL1, ELAVL3, ELFN2, ELMOD2, ELMOD3, ELOVL5, ELOVL6, EML2, EMP2, EMSY, EMX1, EN2, ENO2, ENOSF1, ENPEP, ENTHD1, ENTPD1, ENTPD7,
ENTREP2, EOLA1, EOLA2, EPHA1, EPHA10, EPHB2, EPHB3, EPN3, EPOP, EPS8L2, ERBB3, ERBB4, ERF, ERLIN2, ERO1B, ERP29, ESM1, ESRP2, ESRRA, ESYT2, ETF1, ETS2, EXOC4, EXOC7, EXOSC1,
EXPH5, F5, FAABTP, FABP2, FADS1, FADS2, FADS6, FAIM2, FAM114A1, FAM117B, FAM120C, FAM131A, FAM131B, FAM135A, FAM13B, FAM174A, FAM219A, FAM241A, FAM3A, FAM3D, FAM76A, FAM78A, FAM86B1, FAM86C1P, FAM8A1,
FANCA, FAT2, FAXC, FBN1, FBN3, FBRS, FBXL20, FBXO10, FBXO17, FBXO24, FBXO31, FBXO32, FBXO41, FBXO44, FBXO45, FCGR1A, FCGR3A, FCGR3B, FCN2, FCRL5, FEZ1, FGF2, FGFBP3, FGFR1OP2, FGFR3,
FIBCD1, FILIP1, FIMP1, FIZ1, FKBP5, FLNB, FLOT1, FLT1, FNDC5, FOSB, FOSL2, FOXD2, FOXI1, FOXI2, FOXJ2, FOXK1, FOXK2, FOXN3, FOXO4, FOXR2, FOXRED2, FPR3, FRMD4A, FSCN1, FSD1L,
FURIN, FUT4, FUZ, FXN, FYRD1, FZD4, FZD5, FZR1, GAA, GAB2, GABARAP, GABARAPL1, GABBR1, GABRB2, GALNT10, GALNT16, GATA2, GATAD2A, GATAD2B, GATC, GATD1, GCC1, GCDH, GCNT4, GDF10,
GDF11, GFOD1, GFRA1, GFRA2, GGT7, GIGYF1, GIPR, GJA3, GJB4, GLG1, GLIS2, GLUL, GLYATL3, GNAO1, GNAT1, GNG12, GNL1, GOLGA1, GOLGA2, GOLM1, GON4L, GP2, GPA33, GPC2, GPD2,
GPM6A, GPR108, GPR12, GPR153, GPR173, GPR179, GPR26, GPR39, GPR68, GPR85, GPRASP3, GPRC5B, GPX8, GRAMD2A, GRB2, GREM2, GRHL2, GRHL3, GRIA1, GRIK3, GRIK5, GRIP2, GRK5, GRK6, GRN,
GSC, GSE1, GSK3B, GTF2H5, GTPBP1, GTPBP2, GYPC, H2AJ, H2AZ2, H6PD, HABP4, HAS1, HAUS5, HCK, HDAC11, HDAC2, HDAC5, HDHD5, HEBP1, HECTD4, HELZ, HEMK1, HGD, HHIPL1, HHLA1,
HID1, HILPDA, HM13, HMGB1, HMGCR, HMGCS1, HNF1A, HNRNPA0, HNRNPU, HOMER1, HOXA11, HOXB4, HOXC11, HPCAL4, HPS4, HPSE2, HS3ST4, HTR1D, HTR1E, HTR3A, HTT, HYAL1, HYAL2, HYCC2, IBA57,
IBTK, ID1, IDS, IFFO2, IFI44L, IFIT2, IFITM10, IFNAR1, IGDCC3, IGFBP2, IGFBP4, IGLON5, IGSF10, IGSF3, IGSF9B, IKZF2, IL17C, IL17RA, IL17REL, IL24, IL2RB, IL34, INAFM1, INAVA, INHBB,
INO80, INPP4A, INPP5A, INTS6, IP6K1, IPMK, IPO9, IRAG1, IRAK3, IRAK4, IRF2BP1, IRF2BPL, IRF6, ISLR2, ITCH, ITGA6, ITPKB, IYD, IZUMO2, JADE2, JDP2, JUN, KANK2, KAT2A, KAT7,
KATNAL1, KCMF1, KCNAB1, KCNC1, KCNC3, KCNC4, KCNE4, KCNIP2, KCNIP3, KCNJ11, KCNJ12, KCNJ2, KCNJ4, KCNJ9, KCNK15, KCNK7, KCNMA1, KCTD17, KCTD18, KDM2A, KDM6B, KDR, KEAP1, KIAA1328, KIAA1614,
KIF1A, KIF1C, KIF20B, KIF26A, KIF2C, KIF3A, KIF5C, KIF6, KIFC3, KIRREL1, KLC2, KLC3, KLF12, KLF13, KLF16, KLF4, KLF6, KLF9, KLHDC10, KLHDC7B, KLHL26, KLHL6, KLK10, KLK9, KMT2A,
KMT2D, KMT5C, KNCN, KPNA4, KPNA6, KRABD3, KRABD5, KRTAP12-3, KSR2, KXD1, LAMC2, LAMC3, LAMP1, LAMTOR3, LAPTM5, LARP4, LARS2, LBH, LCOR, LDB1, LDHD, LDLR, LDLRAD2, LEMD2, LENG1,
LEP, LEPROTL1, LFNG, LGI2, LHFPL2, LHFPL3, LHFPL5, LHX4, LIG1, LILRB3, LIMCH1, LIMD1, LIMD2, LIMK1, LIN28A, LINC02902, LINC03040, LINC03122, LINC03124, LMNA, LMNB2, LMO3, LMOD1, LMTK2, LMX1B,
LNP1, LONRF3, LPAR2, LPP, LRIG1, LRIT2, LRP4, LRP8, LRPAP1, LRRC10B, LRRC14, LRRC15, LRRC2, LRRC3, LRRC37A3, LRRC4, LRRC55, LRRC57, LRRC75A, LRRC8C, LRRIQ1, LTBR, LUC7L2, LYNX1, LYRM2,
LYSMD3, MAB21L4, MAF, MAFG, MAFK, MAGEA12, MAGEA2, MAGEA2B, MAGEA3, MAGEA6, MAML1, MAN2A2, MAOA, MAP1A, MAP1B, MAP2K7, MAP3K1, MAP3K10, MAP3K12, MAP3K14, MAP4, MAPK1, MAPK11, MAPK14, MAPRE3,
MARK2, MAST1, MAT2A, MATN1, MAU2, MAVS, MBD6, MCM3AP, MCMDC2, MCPH1, MCRIP1, MCTP2, MCU, MDM4, MEAK7, MED13, MED22, MED9, MEF2C, MEF2D, MELTF, MEPCE, METTL8, MEX3A, MFGE8,
MFHAS1, MGA, MGAT3, MGAT4A, MIDN, MIMS2, MIP, MITF, MLC1, MLEC, MLLT6, MLPH, MMD2, MME, MMP14, MMP19, MNT, MOB3C, MOBP, MOCS3, MORF4L1, MPDU1, MPEG1, MPO, MPPED1,
MPPED2, MPRIP, MRGBP, MRPL19, MRPS18A, MRPS25, MS4A10, MSANTD4, MSI2, MTA2, MTDH, MTHFR, MTMR3, MTNAP1, MTSS1, MTUS1, MTUS2, MUC21, MUC22, MUL1, MVD, MXD4, MYBBP1A, MYBL2, MYCBP,
MYCL, MYLK3, MYLK4, MYO1D, MYO6, MYOCD, MYOZ3, MYRF, MYT1L, N4BP3, NAA15, NAA50, NACC1, NACC2, NAIF1, NANOS2, NAT16, NAV2, NCAM1, NCAPG, NCAPH, NCKAP1L, NCKAP5L, NCLN, NCOA3,
NCS1, NDC1, NDRG1, NDST1, NDUFA11, NEBL, NECTIN4, NEFM, NEK5, NEURL1, NFASC, NFATC1, NFE2L1, NFIB, NFIX, NFX1, NGEF, NGFR, NHERF4, NHSL1, NIBAN2, NKD1, NLGN2, NLRC3, NOM1,
NOTO, NOTUM, NPLOC4, NPTX1, NPTXR, NR4A3, NRG4, NRSN2, NRXN2, NSD2, NSL1, NSMCE2, NSUN6, NT5C3B, NT5M, NTRK3, NUAK1, NUB1, NUBPL, NUCKS1, NUDT21, NUMB, NUP210, NUTM2G, NWD1,
NYAP1, NYX, OAF, OAS2, OBI1, OGDHL, OLIG2, OPA3, OPHN1, ORMDL1, ORMDL3, OSBP, OSBP2, OSBPL2, OSER1, OSM, OSR2, OTOF, OTUB1, OTUD7B, OXER1, OXNAD1, OXSR1, P2RX6, P2RY6,
PACSIN1, PAGR1, PAK4, PALM2AKAP2, PAQR5, PAQR6, PARP9, PARS2, PARVA, PATZ1, PAX7, PBXIP1, PCBP2, PCDH1, PCDH19, PCDHA9, PCDHGA1, PCDHGA10, PCDHGA11, PCDHGA12, PCDHGA2, PCDHGA3, PCDHGA4, PCDHGA5, PCDHGA6,
PCDHGA7, PCDHGA8, PCDHGA9, PCDHGB1, PCDHGB2, PCDHGB3, PCDHGB4, PCDHGB5, PCDHGB6, PCDHGB7, PCDHGC3, PCDHGC4, PCDHGC5, PCF11, PCYT1B, PDAP1, PDCD11, PDCD4, PDE2A, PDE4A, PDE4B, PDE7B, PDGFRB, PDHA1, PDIA3,
PDIK1L, PDILT, PDK2, PDK3, PDLIM5, PDXDC1, PDZD7, PEAK1, PEBP1, PEDS1, PELI3, PER3, PEX10, PEX5, PFKFB3, PFKFB4, PFKM, PGAM5, PGAP3, PGM3, PGPEP1, PGRMC2, PHACTR1, PHACTR2, PHC2,
PHC3, PHF1, PHF19, PHF21A, PHF21B, PHF24, PHF6, PHF8, PHKG2, PHOSPHO1, PIGX, PIK3R1, PIM3, PIP4K2C, PIP5KL1, PITPNM3, PKDCC, PKHD1, PKIA, PKNOX1, PKP3, PLA2G3, PLAAT3, PLAGL2, PLEKHA6,
PLEKHA8, PLEKHH2, PLEKHM2, PLEKHM3, PLIN4, PLP1, PLSCR3, PLXNA1, PLXNA2, PML, PMP2, PMVK, PNCK, PNMA5, PNMA8B, PNPLA1, PNPLA3, PNPLA6, POGZ, POLA1, POLI, POLR1D, POLR2F, POLR3H, POLR3K,
POP7, POPDC3, PORCN, POU2F1, POU2F2, PPA2, PPARA, PPARGC1B, PPCDC, PPFIA3, PPIF, PPM1H, PPP1R9B, PPP2R1B, PPP2R2A, PPP2R5B, PPP5C, PPP6C, PRC1, PRDM1, PRDM12, PRDM7, PRDM8, PRDM9, PRDX1,
PRKAB1, PRKCA, PRKRIP1, PRMT1, PRMT3, PRMT5, PRMT9, PRODH2, PROM2, PRP4K, PRPF18, PRPS2, PRR12, PRR14L, PRR5, PRRC1, PRRG1, PRRG3, PSD3, PSKH1, PSMC3IP, PSMD3, PSMD8, PTCD1, PTGER3,
PTGFRN, PTGS1, PTP4A2, PTP4A3, PTPN11, PTPN3, PTPN7, PTPRD, PTPRT, PXDC1, PXMP4, PXN, PYCR1, QDPR, QKI, QTMAN, R3HCC1L, R3HDM2, RAB1A, RAB31, RAB3IP, RAB6B, RAB9B, RACGAP1, RAE1,
RAP1GAP2, RAP2B, RARA, RASAL2, RASGRP1, RASL10B, RASL11B, RASSF2, RASSF3, RBFOX1, RBFOX2, RBM14, RBM15B, RBM27, RBM3, RBM41, RBM7, RBMS2, RBMS3, RCC1, RCHY1, RELB, RELCH, RELL2, RET,
RFX3, RFX6, RGMB, RGR, RGS11, RGS12, RGS9BP, RHBDL3, RHCG, RHOBTB1, RHOD, RHOG, RIC1, RIMKLA, RIMS4, RINL, RMP64, RND2, RNF10, RNF103-CHMP3, RNF122, RNF138, RNF157, RNF207, RNF220,
RNF24, RNF8, RNMT, RO60, ROR2, RP1L1, RPAIN, RPP25, RPRD1A, RPS6KA2, RPS6KA4, RPUSD1, RPUSD4, RRP7A, RS1, RSPO2, RTL10, RTL6, RTL8B, RTN4RL1, RTP1, RUFY3, RUNX2, RXRA, S100A3,
SAMD11, SAMD12, SAMD5, SAPCD2, SBSN, SCD, SCG3, SCML4, SCN1A, SCN1B, SCN2B, SCN4B, SCRN2, SDR16C5, SEC14L2, SEC14L4, SEC23IP, SEC62, SEC63, SECISBP2L, SELENOI, SELPLG, SEMA3D, SEMA3F, SEMA3G,
SEMA5A, SEMA6A, SEMA7A, SENP3, SENP7, SEPTIN3, SEPTIN6, SERTAD2, SERTAD3, SESTD1, SETD5, SETX, SEZ6, SF3B3, SFPQ, SFTPB, SGCA, SGIP1, SH3D19, SH3KBP1, SH3PXD2A, SH3RF3, SH3TC2, SHF, SHISA5,
SHISA9, SHISAL1, SHMT1, SHROOM4, SIDT2, SIGMAR1, SIK2, SIM2, SIMC1, SIN3B, SIRT3, SIX2, SKA2, SLAIN2, SLC10A2, SLC12A2, SLC12A5, SLC16A6, SLC1A4, SLC25A34, SLC25A47, SLC26A9, SLC27A6, SLC30A2, SLC32A1,
SLC35A2, SLC35B2, SLC35B4, SLC35D1, SLC36A1, SLC37A1, SLC38A1, SLC39A10, SLC39A14, SLC39A3, SLC39A7, SLC45A3, SLC46A1, SLC48A1, SLC4A1, SLC5A3, SLC60A2, SLC66A2, SLC6A20, SLC6A6, SLC6A7, SLC7A11, SLC7A5, SLC8A2, SLC9A8,
SLFN5, SLITRK1, SMARCA5, SMARCC1, SMC1A, SMCR8, SMG1, SMG5, SMG6, SMIM12, SMIM8, SMO, SMPD1, SMU1, SMYD1, SNAPC2, SNN, SNTB1, SNX18, SNX20, SNX22, SNX27, SNX29, SNX30, SOCS1,
SOCS4, SORBS1, SORL1, SOS1, SOX11, SOX4, SOX8, SP140, SP3, SP6, SPATA2, SPATA2L, SPATA31E1, SPATS2, SPECC1L, SPHK2, SPINDOC, SPOCK2, SPON2, SPRN, SPRY4, SPTB, SPTBN1, SRC, SRCAP,
SRD5A1, SRF, SRGN, SRPX2, SRRM1, SRRM3, SSBP4, ST3GAL1, ST3GAL2, ST6GALNAC6, STAC2, STARD3, STAT5B, STAU2, STC1, STC2, STIMATE, STING1, STIP1, STK16, STK33, STK38L, STK4, STRN, STUM,
STX17, STX18, STXBP4, SUB1, SUCO, SUDS3, SURF4, SUSD5, SUV39H1, SUV39H2, SV2A, SVOP, SYMPK, SYNDIG1L, SYNGR3, SYNPO, SYNPO2, SYPL2, SYT2, SYT7, SZRD1, TAB1, TAFA5, TAGLN, TANC2,
TAOK1, TASOR, TBC1D10B, TBC1D14, TBC1D16, TBC1D22A, TBCE, TBKBP1, TBX1, TBX10, TBX3, TCERG1L, TCF21, TCTA, TENM1, TEX22, TFAP2B, TFAP4, TFCP2L1, TGFBR2, THADA, THAP3, THBD, THEM6, THSD4,
THSD7A, TICAM1, TIGAR, TIGD3, TIGD5, TIMCC, TIMM13, TIMM8B, TIMP3, TIPRL, TLCD3B, TLCD4, TLN2, TLX2, TLX3, TM4SF1, TMCC3, TMED10, TMEM11, TMEM120A, TMEM120B, TMEM129, TMEM132B, TMEM132E, TMEM132E-DT,
TMEM139, TMEM151B, TMEM154, TMEM164, TMEM18, TMEM184A, TMEM192, TMEM196, TMEM201, TMEM229B, TMEM233, TMEM235, TMEM240, TMEM245, TMEM25, TMEM259, TMEM267, TMEM37, TMEM52B, TMEM63B, TMEM63C, TMEM79, TMEM86A, TMEM92, TMPPE,
TNFRSF25, TNFSF12-TNFSF13, TNFSF13, TNNC1, TNNI1, TNRC6B, TOB2, TOM1L2, TOMM6, TOR3A, TP53I11, TP53INP2, TPK1, TPM1, TRA2B, TRAF3, TRAF4, TRAPPC13, TRAPPC6B, TRDN, TREML2, TRIB3, TRIL, TRIM13, TRIM14,
TRIM31, TRIM33, TRIM39, TRIM62, TRIM66, TRIM67, TRIM7, TRMT1L, TRMT61A, TRPC4AP, TRPM2, TRPS1, TSN, TSPAN11, TSPAN14, TSPAN33, TSPEAR, TSPY1, TSPY2, TSPY3, TSPY4, TSPYL1, TTBK1, TTC22, TTC24,
TTLL10, TTLL12, TTLL4, TTPAL, TTYH2, TTYH3, TUBB, TUBB2B, TUFT1, TULP1, TXN2, UBALD1, UBALD2, UBE2G2, UBE2NL, UBE2QL1, UBE2Z, UBE4B, UBFD1, UBN2, UBP1, UBQLN4, UBTF, UBXN7, UCN2,
UFC1, UFM1, UHMK1, ULK2, UNC5A, UNC93A, UPF1, UQCC1, UQCRB, URM1, USF3, USH1G, USP18, USP2, USP21, USP22, USP35, USP36, USP4, UTY, VAMP1, VAMP2, VAMP7, VANGL1, VANGL2,
VAPB, VASH1, VASP, VAT1L, VAV1, VCP, VEZF1, VGLL3, VIRMA, VMAC, VPS33A, VPS37C, VPS53, VRTN, VSIR, VSTM4, VWA1, WASF2, WDFY1, WDR5, WDR82, WDR83, WFIKKN2, WIPF2, WIZ,
WNK1, WNT2B, WSCD2, WTIP, WWC2, XIAP, XIRP1, XKRX, XPNPEP2, XRRA1, XXYLT1, YIPF2, YPEL4, YWHAG, ZAP70, ZBED10P, ZBTB18, ZBTB24, ZBTB34, ZBTB38, ZBTB42, ZBTB43, ZBTB7B, ZBTB7C, ZC3H6,
ZC3H7B, ZC3HAV1, ZCCHC17, ZCCHC2, ZDHHC20, ZDHHC3, ZDHHC7, ZDHHC8, ZEB2, ZFAT, ZFP62, ZFR2, ZFTA, ZHX1, ZIC1, ZMAT2, ZMAT4, ZMIZ1, ZMYM2, ZMYM3, ZMYND11, ZMYND12, ZNF106, ZNF208, ZNF217,
ZNF227, ZNF304, ZNF322, ZNF335, ZNF365, ZNF432, ZNF445, ZNF449, ZNF469, ZNF483, ZNF507, ZNF510, ZNF512B, ZNF514, ZNF549, ZNF576, ZNF592, ZNF619, ZNF623, ZNF629, ZNF646, ZNF678, ZNF696, ZNF697, ZNF710,
ZNF740, ZNF792, ZNF8, ZNF814, ZNF862, ZNF90, ZSCAN25, ZSCAN31, ZWINT

Set: hsa-miR-4640-3p
